Organism: Xenopus tropicalis
Source: Alliance of Genome Resources disease annotations
Evidence codes: IEA electronic annotation

Associated genes (2):
- prpsap1 (phosphoribosyl pyrophosphate synthetase-associated protein 1): implicated via orthology, IEA based on PRS1 (Sce)
- prpsap2 (phosphoribosyl pyrophosphate synthetase-associated protein 2): implicated via orthology, IEA based on PRS1 (Sce)

Further genes annotated to more specific terms (5):
col4a6 aifm1 smpx prps1 pou3f4

Disease: X-linked nonsyndromic deafness
A nonsyndromic deafness characterized by an X-linked inheritance mode.
Identifier: DOID:0050566
Synonyms: X-linked deafness
Parent terms: is a nonsyndromic deafness; is a X-linked monogenic disease; is a sensorineural hearing loss
Child terms with annotated genes: X-linked deafness 4 (1); X-linked deafness 2 (1); X-linked deafness 1 (1); X-linked deafness 6 (1); X-linked deafness 5 (1)
